# Astrocyte, Cerebral organoid

Organism: Homo sapiens
Source: CellMarker 2.0
Tissue: Cerebral organoid
Condition: normal

Marker genes (4):
- AGT (angiotensinogen): experiment (PMID 32051547)
- GFAP (glial fibrillary acidic protein): experiment (PMID 32051547)
- GLUL (glutamate-ammonia ligase): experiment (PMID 32051547)
- HES1 (hes family bHLH transcription factor 1): experiment (PMID 32051547)

Cell Ontology: CL:0000127
Papers: Glial cell diversity and methamphetamine-induced neuroinflammation in human cerebral organoids. Molecular psychiatry 2020 (PMID 32051547)
